# CPR6

Organism: Saccharomyces cerevisiae
Source: YeastEnrichr library PPI Hubs BioGRID 2018
Set type: interaction partners of the named gene

Genes (90):
- SSA1 (Hsp70 family ATPase SSA1)
- RPS16A (40S ribosomal protein uS9 RPS16A)
- HYR1 (peroxiredoxin HYR1)
- RPT3 (proteasome regulatory particle base subunit RPT3)
- RPS13 (40S ribosomal protein uS15 RPS13)
- TFS1 (Tfs1p)
- PFD1 (prefolding complex chaperone subunit)
- RPL21A (60S ribosomal protein eL21 RPL21A)
- RPT5 (proteasome regulatory particle base subunit RPT5)
- RPS16B (40S ribosomal protein uS9 RPS16B)
- UBC
- PBP1 (Pbp1p)
- RPL9A (60S ribosomal protein uL6 RPL9A)
- MTC5 (Mtc5p)
- AHA1 (Aha1p)
- SPS1 (putative serine/threonine protein kinase SPS1)
- RPL25 (60S ribosomal protein uL23 RPL25)
- RCN2 (Rcn2p)
- RPL8A (60S ribosomal protein eL8 RPL8A)
- RPL10 (60S ribosomal protein uL16 RPL10)
- NAB2 (mRNA-binding protein NAB2)
- PMP1 (proteolipid ATPase)
- RPS7A (40S ribosomal protein eS7 RPS7A)
- URA2 (bifunctional carbamoylphosphate synthetase/aspartate transcarbamylase)
- RPS17B (40S ribosomal protein eS17 RPS17B)
- RPS4B (40S ribosomal protein eS4 RPS4B)
- STI1 (Hsp90 cochaperone STI1)
- RPS3 (40S ribosomal protein uS3 RPS3)
- QNS1 (glutamine-dependent NAD(+) synthetase)
- CMR1 (Cmr1p)
- YKR104W (uncharacterized protein)
- RPS0B (40S ribosomal protein uS2 RPS0B)
- SLP1 (Slp1p)
- RPS20 (40S ribosomal protein uS10 RPS20)
- RPL12A (60S ribosomal protein uL11 RPL12A)
- RPD3 (histone deacetylase RPD3)
- ADH2 (alcohol dehydrogenase ADH2)
- RPL12B (60S ribosomal protein uL11 RPL12B)
- ULP1 (SUMO protease ULP1)
- RPS4A (40S ribosomal protein eS4 RPS4A)
- RPS18A (40S ribosomal protein uS13 RPS18A)
- UTP5 (Utp5p)
- DHH1 (DExD/H-box ATP-dependent RNA helicase DHH1)
- CPR7 (peptidylprolyl isomerase CPR7)
- ASC1 (40S ribosomal protein RACK1 ASC1)
- SBA1 (Hsp90 cochaperone SBA1)
- RPL8B (60S ribosomal protein eL8 RPL8B)
- HSP104 (chaperone ATPase HSP104)
- RPL20B (60S ribosomal protein eL20 RPL20B)
- BUD32 (serine/threonine protein kinase BUD32)
- ATG12 (Atg12p)
- RPS1B (40S ribosomal protein eS1 RPS1B)
- PPG1 (putative serine/threonine-protein kinase PPG1)
- RPL6B (60S ribosomal protein eL6 RPL6B)
- TPK1 (cAMP-dependent protein kinase catalytic subunit TPK1)
- RPS12 (40S ribosomal protein eS12 RPS12)
- CAF120 (Caf120p)
- RPL9B (60S ribosomal protein uL6 RPL9B)
- TPK3 (cAMP-dependent protein kinase catalytic subunit TPK3)
- RPS17A (40S ribosomal protein eS17 RPS17A)
- SSB2 (Hsp70 family ATPase SSB2)
- SSB1 (Hsp70 family ATPase SSB1)
- HSP82 (Hsp90 family chaperone HSP82)
- SEC27 (coatomer subunit beta')
- RPL11A (60S ribosomal protein uL5 RPL11A)
- HSC82 (Hsp90 family chaperone HSC82)
- RPN11 (proteasome regulatory particle lid subunit RPN11)
- DEF1 (DNA damage-responsive RNA polymerase-degradation factor DEF1)
- RPL6A (60S ribosomal protein eL6 RPL6A)
- RPL11B (60S ribosomal protein uL5 RPL11B)
- RPS5 (40S ribosomal protein uS7 RPS5)
- SLT2 (mitogen-activated serine/threonine-protein kinase SLT2)
- ESS1 (peptidylprolyl isomerase ESS1)
- RPS0A (40S ribosomal protein uS2 RPS0A)
- ZUO1 (zuotin)
- RPS18B (40S ribosomal protein uS13 RPS18B)
- RPS2 (40S ribosomal protein uS5 RPS2)
- RPL17B (60S ribosomal protein uL22 RPL17B)
- RPS1A (40S ribosomal protein eS1 RPS1A)
- HSPA4
- MMS22 (Mms22p)
- RPP0 (60S ribosomal protein uL10 RPP0)
- RPL21B (60S ribosomal protein eL21 RPL21B)
- NFT1 (putative multidrug transporter NFT1)
- SLF1 (Slf1p)
- PXA1 (ATP-binding cassette long-chain fatty acid transporter PXA1)
- RPL20A (60S ribosomal protein eL20 RPL20A)
- TRR1 (thioredoxin-disulfide reductase TRR1)
- RPL28 (60S ribosomal protein uL15 RPL28)
- RIE1 (Rie1p)
